Organism: Homo sapiens
Source: Harmonizome dataset GeneSigDB Published Gene Signatures
Set type: PubMedID
Association: gene-PubMedID associations by PubMedID of publication reporting gene signature
Measurement: association by data aggregation

Genes (22):
SLC5A1 CCR5 SCIN HSPA1B CH25H RETNLB FBP1 LILRB4 ATF3 ITGAX C1QA CFP F10 CCL17 CCL11 AGR2 AASS FCGR2B VNN1 HSPA1A GATM CD83

Gene list: 19249085-Table3
Study: PMID:19249085
Link: http://genesigdb.org/genesigdb/signaturedetail.jsp?signatureId=19249085-Table3
